glomerular mesangium of maturing glomerular tuft
Mus musculus, Alliance of Genome Resources curated wild-type expression

Identifier: EMAPA:27961
Parent terms: part of maturing glomerular tuft; part of glomerular mesangium
Aspect: anatomical structure

Genes expressed here (27):
- Dkk2 (dickkopf WNT signaling pathway inhibitor 2): (TS26, RNA in situ)
- Actc1 (actin, alpha, cardiac muscle 1): (TS26, RNA in situ)
- Hopx (HOP homeobox): (TS23, RNA in situ)
- Fn1 (fibronectin 1): (TS23, immunohistochemistry) PMID:8937746
- Baz2a (bromodomain adjacent to zinc finger domain, 2A): (TS23, RNA in situ)
- Slc12a2 (solute carrier family 12, member 2): (TS26, RNA in situ)
- Col5a2 (collagen, type V, alpha 2): (TS23, RNA in situ)
- Heyl (hairy/enhancer-of-split related with YRPW motif-like): (TS23, RNA in situ)
- Pdgfrb (platelet derived growth factor receptor, beta polypeptide): (TS25, immunohistochemistry) PMID:23559562
- Tpm2 (tropomyosin 2, beta): (TS23, RNA in situ)
- Emilin1 (elastin microfibril interfacer 1): (TS23, RNA in situ)
- Rgs5 (regulator of G-protein signaling 5): (TS23, RNA in situ)
- Fhl2 (four and a half LIM domains 2): (TS23, RNA in situ)
- Ptn (pleiotrophin): (TS23, RNA in situ)
- Myct1 (myc target 1): (TS23, RNA in situ)
- Lix1l (Lix1-like): (TS23, RNA in situ)
- Dusp6 (dual specificity phosphatase 6): (TS23, RNA in situ)
- Slco2a1 (solute carrier organic anion transporter family, member 2a1): (TS23, RNA in situ)
- Des (desmin): (TS25, immunohistochemistry) PMID:23559562
- Ano1 (anoctamin 1, calcium activated chloride channel): (TS23, RNA in situ)
- Tgfb1i1 (transforming growth factor beta 1 induced transcript 1): (TS23, RNA in situ)
- Myl9 (myosin, light polypeptide 9, regulatory): (TS23, RNA in situ)
- Sema5a (sema domain, seven thrombospondin repeats (type 1 and type 1-like), transmembrane domain (TM) and short cytoplasmic domain, (semaphorin) 5A): (TS23, RNA in situ)
- Id3 (inhibitor of DNA binding 3): (TS23, RNA in situ)
- Lgals1 (lectin, galactose binding, soluble 1): (TS23, RNA in situ)
- Cspg4 (chondroitin sulfate proteoglycan 4): (TS25, immunohistochemistry) PMID:23559562
- Csrp1 (cysteine and glycine-rich protein 1): (TS23, RNA in situ)
